Ehmt1 (euchromatic histone methyltransferase 1)
Mus musculus, RegNetwork

Targets (7):
Plod1 Dnmt3a Plod3 Rnf2 Tfcp2l1 Esrrb Plod2
